Organism: Homo sapiens
Source: RegNetwork

Targets (7):
MYF6, SPTB, MYOD1, NHLH1, MYOG, ACTN1, LDHD

Regulator: CSRP3 (cysteine and glycine rich protein 3)
